Organism: Homo sapiens
Source: miEAA, NPInter precursor

microRNAs (2):
- hsa-mir-150
- hsa-mir-194-2

microRNA set: S100PBP
